Organism: Canis lupus familiaris
Source: Gene Ontology annotations
Aspect: biological process
Evidence codes: IEA electronic annotation

Genes annotated directly (1):
- TRIM38 (tripartite motif containing 38): involved in, IEA

Further genes annotated to more specific terms (72):
A0A8I3NJ60, A0A8I3QW15, A0A8I3S6W3, A0A8I3S711, A0A8I3SC01, ACP2, ADAR, ADARB1, AICDA, APOBEC3Z1, APOBEC3Z3, BANF1, BCL2, CLEC4G, CNOT7, CXCL8, DDB1, FAM111A, FKBP6, FURIN, HACD3, HMGB1, HMOX1, HMOX2, HS3ST5,
ILF3, INPP5K, ISG15, ISG20, LARP1, LOC119864110, LOC119864112, LOC119864113, LOC119864114, LOC119866208, LOC475935, LOC477518, LOC483396, LOC606890, MAVS, N4BP1, NECTIN2, NOTCH1, NR5A2, OAS1, OAS2, OAS3, OASL, P4HB, PDE12,
PLSCR1, PPID, PROX1, RAD23A, RNASEL, RSAD2, SHFL, SMPD1, TARBP2, TMEM39A, TMPRSS2, TMPRSS4, TNF, TOP2B, TRIM11, TRIM6, TRIM62, TSG101, VAPB, VPS37B, VPS4A, ZNFX1

GO term: regulation of viral life cycle
Any process that modulates the frequency, rate or extent of viral life cycle.
Identifier: GO:1903900
Parent terms: is a regulation of viral process
Regulates: regulates viral life cycle
Child terms with annotated genes: regulation of viral genome replication (54); regulation of viral entry into host cell (11); negative regulation of viral life cycle (2); positive regulation of viral life cycle (12)
